Set: Neuropathy ataxia retinitis pigmentosa syndrome
Species: Homo sapiens
Database: Enrichr library Rare Diseases AutoRIF ARCHS4 Predictions
Set type: genes associated with a disease
Resource: https://amp.pharm.mssm.edu/geneshot/

Genes (200):
EIF3A RAD51AP1 CENPE IDH1 TRPM1 L1TD1 NDC1 TMEM97 KIF20B RPL27 HMMR KIF18A FKBP3 SPAG5 SCGB3A2 PSAT1 LRPPRC NASP MT-CO3 PAK1IP1 DDX21 MIS18A CPSF3 SNX5 CCT5
VDAC1 HELLS PPAT HNRNPA1 CDK1 HSP90AB1 KIF14 SSB SERBP1 SALL2 LIN28B ZWINT TRIM63 LDHB KIF23 TARDBP KPNA2 CCNA2 GMNN NUF2 GPT2 CCT8 AHCY DTL BUB1
TMPO ATIC CDC6 GGCT GSTP1 RAD54L SKA3 HOMER1 MT-ND3 U2SURP NAA50 WDHD1 KIF4A SEPHS1 TOMM5 ERCC6L PNN RRM1 CCNB2 RIF1 CSE1L TRIM24 NCAPG NARS1 SLC16A1
CKS1B UGP2 YES1 CBX1 MCM4 USP44 ALG8 FRAS1 MSH2 TIMELESS RBPMS2 MT-CO1 RACGAP1 OLA1 RRP1B CLSPN EEF1E1 YWHAE GLO1 HNRNPU SMO FANCI SEMA6A RAN G3BP1
HNRNPD TARS1 SYNCRIP RFC3 CTBP2 QSER1 YAP1 AK4 CENPW IPO7 PARP1 TPX2 SRPK1 CCT6A CDKN3 NOLC1 WWC2 GKN2 MT-CO2 PRPF40A DDX18 HNRNPA3 TRIM71 HMGB3 POLR3G
MCM3 MTATP6P1 LARS1 ERH MAD2L1 CDC25A BUB1B IGF2BP1 DEPDC1 ANOS1 NUSAP1 PHC1 SMARCC1 XPO1 DGKK GPR143 MGME1 KIF15 CCT2 SLC25A5 NUCKS1 TTK BIRC5 IPO5 AIF1L
CDCA8 VRK1 GPATCH4 ADH5 ABCE1 MCM10 H2AZ1 FXR1 NCAPH XRCC5 TOP2A SMC2 MRPL47 CYCS GOT1 ARHGAP11A BCCIP PPP1CC PLK4 TMEM237 EIF1AX WDR43 DEPDC1B NAA15 ANP32E
TERF1 SRRM1 DHFR HSPD1 CDC25C PARPBP PAICS AFDN HACD3 CDCA5 SSRP1 NMRK2 NAP1L1 PSIP1 CCNB1 NCAPG2 HMGB1 DHX33 HNRNPA2B1 MT-ND2 MTA3 NPM1 UBE2T MT-ND4 MYH10
